Organism: Macaca mulatta
Source: Gene Ontology annotations
Aspect: biological process
Evidence codes: IBA biological aspect of ancestor; IEA electronic annotation; ISS sequence or structural similarity

Genes annotated directly (3):
- MYO7A (myosin VIIA): involved in, IBA; IEA
- F6PM91: involved in, IBA; IEA
- MYO1B (myosin IB): involved in, IBA; ISS

Genes annotated directly: involved in, IEA (4):
MYH9, MYO9B, ACTC1, MYO5A

Genes annotated directly: involved in, IBA (8):
- LOC719690
- MYO1A (myosin IA)
- MYO1C (myosin IC)
- MYO1D (myosin ID)
- MYO1G (myosin IG)
- MYO1H (myosin IH)
- MYO6 (myosin VI)
- MYO7B (myosin VIIB)

Further genes annotated to more specific terms (42):
SUN2, MYH6, C9H10orf71, PKP2, MRPS6, MYH13, GPD1L, KCNJ8, ACTN4, CACNA2D1, SCN2B, EPDR1, KCNA5, SCN5A, PARVA, CCDC88C, SCN4B, DLG1, KCNQ1, CACNB2, KCNE4, TNNC1, QKI, CACNA1D, SCN3B,
KCNJ2, CACNA1C, LUZP1, ANK2, SCN1A, SCN1B, KCNJ5, KCNE5, KCNH2, PIK3CA, FNBP1L, GSN, KCNE3, EMP2, TNNT2, RYR2, VIL1

GO term: actin filament-based movement
Movement of organelles or other particles along actin filaments, or sliding of actin filaments past each other, mediated by motor proteins.
Identifier: GO:0030048
Parent terms: is a actin filament-based process
Child terms with annotated genes: vesicle transport along actin filament (3); nuclear migration along microfilament (1); actin-mediated cell contraction (40)
